RBPJ (recombination signal binding protein for immunoglobulin kappa J region) (part 2 of 4)
Homo sapiens, TFLink, small- and large-scale evidence

Targets, continued:
EHMT1 EHMT2 EI24 EID1 EID2 EID2B EIF1 EIF1AD EIF1AX EIF1AY EIF1B EIF2A EIF2AK1 EIF2AK2 EIF2AK3 EIF2AK4 EIF2B1 EIF2B2 EIF2B3 EIF2B4 EIF2B5 EIF2D EIF2S1 EIF2S2 EIF2S3
EIF3A EIF3B EIF3D EIF3E EIF3F EIF3G EIF3H EIF3I EIF3J EIF3K EIF3L EIF3M EIF4A1 EIF4A2 EIF4A3 EIF4B EIF4E EIF4E1B EIF4E2 EIF4E3 EIF4EBP1 EIF4EBP2 EIF4EBP3 EIF4ENIF1 EIF4G1
EIF4G2 EIF4G3 EIF4H EIF5 EIF5A EIF5A2 EIF5B EIF6 EIPR1 ELAC1 ELAC2 ELANE ELAPOR1 ELAVL1 ELAVL2 ELAVL3 ELF1 ELF2 ELF3 ELF4 ELFN2 ELK1 ELK3 ELK4 ELL
ELL2 ELL3 ELMO1 ELMO2 ELMO3 ELMOD1 ELMOD2 ELMOD3 ELN ELOA ELOA2 ELOB ELOC ELOF1 ELOVL1 ELOVL2 ELOVL3 ELOVL4 ELOVL5 ELOVL6 ELOVL7 ELP1 ELP2 ELP3 ELP4
ELP5 ELP6 EMB EMC1 EMC10 EMC2 EMC3 EMC4 EMC6 EMC7 EMC8 EMC9 EMD EME1 EME2 EMG1 EMID1 EMILIN1 EMILIN2 EMILIN3 EML1 EML2 EML3 EML4 EML5
EML6 EMP1 EMP2 EMP3 EMSY EMX1 EMX2 EN1 EN2 ENAH ENC1 ENDOD1 ENDOG ENDOU ENDOV ENG ENGASE ENHO ENKD1 ENKUR ENO1 ENO2 ENO3 ENO4 ENOPH1
ENOSF1 ENOX2 ENPP1 ENPP3 ENPP4 ENPP5 ENPP7 ENSA ENTPD1 ENTPD2 ENTPD3 ENTPD4 ENTPD5 ENTPD6 ENTPD7 ENTPD8 ENTR1 ENTREP1 ENTREP2 ENTREP3 ENY2 EOGT EOLA1 EOLA2 EOMES
EP300 EP400 EP400P1 EPAS1 EPB41 EPB41L1 EPB41L2 EPB41L3 EPB41L4A EPB41L4B EPB41L5 EPC1 EPC2 EPCAM EPCIP EPDR1 EPG5 EPHA1 EPHA10 EPHA2 EPHA3 EPHA4 EPHA5 EPHA6 EPHA7
EPHB1 EPHB2 EPHB3 EPHB4 EPHB6 EPHX1 EPHX2 EPHX3 EPM2A EPM2AIP1 EPN1 EPN2 EPN3 EPO EPOR EPPK1 EPRS1 EPS15 EPS15L1 EPS8 EPS8L1 EPS8L2 EPS8L3 EPSTI1 ERAL1
ERAP1 ERAP2 ERBB2 ERBB3 ERBIN ERC1 ERCC1 ERCC2 ERCC3 ERCC4 ERCC5 ERCC6 ERCC6L2 ERCC8 ERF ERG28 ERGIC1 ERGIC2 ERGIC3 ERH ERI1 ERI2 ERI3 ERICH1 ERICH3
ERICH5 ERICH6 ERLEC1 ERLIN1 ERLIN2 ERLN ERMAP ERMARD ERMN ERMP1 ERN1 ERO1A ERO1B ERP29 ERP44 ERRFI1 ERV3-1 ERVK3-1 ERVMER34-1 ESAM ESCO1 ESCO2 ESD ESF1 ESM1
ESPL1 ESPN ESPNL ESR1 ESR2 ESRP1 ESRP2 ESRRA ESRRB ESRRG ESS2 ESYT1 ESYT2 ESYT3 ETAA1 ETF1 ETFA ETFB ETFBKMT ETFDH ETFRF1 ETHE1 ETNK1 ETNK2 ETNPPL
ETS1 ETS2 ETV1 ETV2 ETV3 ETV4 ETV5 ETV6 ETV7 EVA1A EVA1B EVA1C EVI2A EVI2B EVI5 EVI5L EVL EVPL EVPLL EWSR1 EXD1 EXD2 EXD3 EXO1 EXO5
EXOC1 EXOC2 EXOC3 EXOC3L1 EXOC3L4 EXOC4 EXOC5 EXOC6B EXOC7 EXOC8 EXOG EXOSC1 EXOSC10 EXOSC2 EXOSC3 EXOSC4 EXOSC5 EXOSC6 EXOSC7 EXOSC8 EXOSC9 EXPH5 EXT1 EXT2 EXTL1
EXTL2 EXTL3 EYA1 EYA3 EZH1 EZH2 EZR F10 F11 F11R F12 F13A1 F2 F2RL1 F2RL3 F3 F7 F8 FA2H FAABTP FAAH FAAH2 FAAP100 FAAP20 FAAP24
FABP5 FABP6 FABP7 FADD FADS1 FADS2 FADS3 FADS6 FAF1 FAF2 FAH FAHD1 FAHD2A FAHD2B FAIM FAM107B FAM110A FAM111A FAM111B FAM114A2 FAM117A FAM117B FAM120A FAM120A2P FAM120AOS
FAM120B FAM120C FAM124A FAM124B FAM131A FAM131B FAM133A FAM133B FAM135A FAM13A FAM13B FAM13C FAM149A FAM149B1 FAM151B FAM153B FAM156A FAM161A FAM161B FAM162A FAM167A FAM167B FAM168A FAM168B FAM169A
FAM170B FAM171A1 FAM171A2 FAM171B FAM174A FAM174B FAM174C FAM177A1 FAM178B FAM181A FAM182B FAM184A FAM185A FAM186A FAM187A FAM193A FAM193B FAM194C FAM199X FAM204A FAM20A FAM20B FAM20C FAM216A FAM217B
FAM218A FAM219A FAM219B FAM220A FAM221A FAM222A FAM222B FAM227A FAM227B FAM228B FAM229B FAM234A FAM237B FAM241A FAM241B FAM24B FAM32A FAM3A FAM3C FAM3D FAM43A FAM47A FAM47E FAM50B FAM53A
FAM53B FAM53C FAM76A FAM76B FAM78A FAM81A FAM81B FAM86B1 FAM89A FAM89B FAM8A1 FAM90A1 FAM91A1 FAM9B FAM9C FAN1 FANCA FANCB FANCC FANCD2 FANCE FANCG FANCI FANCL FANCM
FANK1 FAP FAR1 FARP1 FARP2 FARS2 FARSA FARSB FAS FASN FASTK FASTKD1 FASTKD2 FASTKD3 FASTKD4 FASTKD5 FAT1 FAT2 FAU FAXC FAXDC2 FBF1 FBH1 FBL FBLIM1
FBLN1 FBLN5 FBN1 FBN3 FBRS FBRSL1 FBXL12 FBXL13 FBXL14 FBXL17 FBXL18 FBXL19 FBXL2 FBXL20 FBXL3 FBXL4 FBXL5 FBXL6 FBXL7 FBXL8 FBXL9P FBXO10 FBXO11 FBXO15 FBXO16
FBXO17 FBXO2 FBXO21 FBXO22 FBXO24 FBXO25 FBXO27 FBXO28 FBXO3 FBXO30 FBXO31 FBXO32 FBXO33 FBXO34 FBXO36 FBXO38 FBXO4 FBXO41 FBXO42 FBXO43 FBXO44 FBXO45 FBXO46 FBXO47 FBXO48
FBXO5 FBXO6 FBXO7 FBXO8 FBXO9 FBXW11 FBXW2 FBXW4 FBXW5 FBXW7 FBXW8 FBXW9 FCAMR FCER2 FCF1 FCGR2A FCGRT FCHO1 FCHO2 FCHSD1 FCHSD2 FCMR FCRL2 FCRL3 FCRL4
FCRL5 FCRL6 FCRLA FCRLB FCSK FDFT1 FDPS FDX1 FDX2 FDXACB1 FDXR FEM1A FEM1B FEM1C FEN1 FER FER1L5 FERMT2 FERMT3 FERRY3 FEV FEZ1 FEZ2 FEZF1 FEZF2
FFAR1 FFAR2 FFAR4 FGA FGD2 FGD3 FGD4 FGD6 FGF1 FGF11 FGF12 FGF13 FGF14 FGF18 FGF2 FGF5 FGF7 FGF9 FGFBP2 FGFBP3 FGFR1 FGFR1OP2 FGFR2 FGFR3 FGFR4
FGFRL1 FGG FGGY FGL1 FGR FH FHAD1 FHDC1 FHIP1A FHIP1B FHIP2A FHIT FHL2 FHL3 FHOD1 FHOD3 FIBCD1 FIBP FICD FIG4 FIGN FIGNL1 FILIP1 FILIP1L FIMP1
FIP1L1 FIRRM FIS1 FITM2 FIZ1 FJX1 FKBP10 FKBP11 FKBP14 FKBP15 FKBP1A FKBP1B FKBP2 FKBP3 FKBP4 FKBP5 FKBP7 FKBP8 FKBP9 FKBPL FKRP FKSG59 FKTN FLACC1 FLAD1
FLCN FLI1 FLII FLNA FLNB FLOT1 FLOT2 FLRT2 FLRT3 FLT3 FLT3LG FLVCR1 FLVCR2 FLYWCH1 FLYWCH2 FMC1 FMN1 FMNL1 FMNL2 FMNL3 FMO2 FMO4 FMO5 FMR1 FN1
FN3K FN3KRP FNBP1 FNBP1L FNBP4 FNDC1 FNDC11 FNDC3A FNDC3B FNDC8 FNIP1 FNIP2 FNTA FNTB FOLH1 FOLR3 FOS FOSB FOSL1 FOSL2 FOXA1 FOXA2 FOXA3 FOXC1 FOXC2
FOXD1 FOXD3 FOXH1 FOXI1 FOXJ1 FOXJ2 FOXJ3 FOXK1 FOXK2 FOXL2NB FOXM1 FOXN2 FOXN3 FOXN4 FOXO1 FOXO3 FOXO4 FOXO6 FOXP1 FOXP2 FOXP4 FOXQ1 FOXR1 FOXRED1 FOXRED2
FOXS1 FPGS FPGT FPR1 FRA10AC1 FRAS1 FRAT1 FRAT2 FREM1 FREM2 FREM3 FRG1 FRMD3 FRMD4A FRMD4B FRMD5 FRMD6 FRMD7 FRMD8 FRMPD2 FRRS1 FRS2 FRS3 FRY FRYL
FRZB FSAF1 FSCN1 FSCN2 FSD1 FSD1L FSD2 FSIP1 FSIP2 FST FSTL1 FSTL3 FSTL5 FTCD FTCDNL1 FTH1 FTL FTO FTSJ1 FTSJ3 FUBP1 FUBP3 FUCA1 FUCA2 FUNDC1
FUNDC2 FUOM FURIN FUS FUT3 FUT4 FUT5 FUT7 FUT8 FUT9 FUZ FXN FXR1 FXR2 FXYD1 FXYD2 FXYD3 FXYD5 FXYD6 FXYD7 FYCO1 FYN FYRD1 FYTTD1 FZD1
FZD2 FZD3 FZD4 FZD5 FZD6 FZD7 FZD8 FZD9 FZR1 G0S2 G2E3 G3BP1 G3BP2 G6PC1 G6PC2 G6PC3 G6PD GAA GAB1 GAB2 GABARAP GABARAPL1 GABARAPL2 GABBR1 GABBR2
GABPA GABPB1 GABPB2 GABRA4 GABRA5 GABRA6 GABRB1 GABRB2 GABRB3 GABRE GABRG3 GABRP GAD1 GADD45A GADD45B GADD45G GADD45GIP1 GAK GAL3ST4 GALC GALE GALK1 GALK2 GALM GALNS
GALNT1 GALNT10 GALNT11 GALNT12 GALNT13 GALNT14 GALNT15 GALNT16 GALNT17 GALNT18 GALNT2 GALNT3 GALNT4 GALNT5 GALNT6 GALNT7 GALNT8 GALNT9 GALNTL5 GALT GAMT GAN GANAB GANC GAPDH
GAPVD1 GAR1 GAREM1 GARIN5A GARNL3 GARRE1 GARS1 GART GAS1 GAS2 GAS2L1 GAS2L3 GAS6 GAS7 GASK1A GATA1 GATA2 GATA3 GATA5 GATA6 GATAD1 GATAD2A GATAD2B GATB GATC
GATD1 GATD3B GATM GBA1 GBA2 GBF1 GBP3 GBP4 GBP5 GBP6 GBX1 GBX2 GCA GCAT GCC1 GCC2 GCDH GCFC2 GCGR GCH1 GCHFR GCLC GCLM GCN1 GCNT1
GCNT2 GCNT3 GCSAM GCSAML GCSH GDA GDAP1 GDAP2 GDE1 GDF11 GDF15 GDF2 GDF5 GDF6 GDF7 GDF9 GDI1 GDI2 GDNF GDPD1 GDPD5 GDPGP1 GEM GEMIN2 GEMIN4
GEMIN5 GEMIN6 GEMIN7 GEMIN8 GEN1 GET1 GET3 GET4 GFAP GFER GFI1 GFI1B GFM1 GFM2 GFOD1 GFOD2 GFPT1 GFPT2 GFRA3 GFUS GGA1 GGA2 GGA3 GGACT GGCT
GGCX GGH GGN GGNBP2 GGPS1 GGT1 GGT6 GGT7 GH1 GH2 GHDC GHITM GHR GHRHR GID4 GID8 GIGYF1 GIGYF2 GIMAP2 GIMAP8 GIN1 GINM1 GINS1 GINS2 GINS3
GINS4 GIPC1 GIPC2 GIPR GIT2 GJA3 GJB3 GJB7 GJC1 GJC3 GJD2 GK GK5 GKAP1 GLA GLB1 GLB1L GLCCI1 GLCE GLDC GLE1 GLG1 GLI1 GLI2 GLI3
GLI4 GLIPR1 GLIPR1L1 GLIPR1L2 GLIPR2 GLIS1 GLIS2 GLMN GLMP GLO1 GLOD4 GLOD5 GLP2R GLRA1 GLRX GLRX2 GLRX3 GLRX5 GLS GLS2 GLT1D1 GLT8D1 GLT8D2 GLTP GLTPD2
GLUD1 GLUL GLYATL1 GLYCTK GLYR1 GM2A GMCL1 GMDS GMEB1 GMEB2 GMFB GMFG GMIP GMNC GMNN GMPPA GMPPB GMPR GMPR2 GMPS GNA11 GNA12 GNA13 GNA14 GNA15
GNAI1 GNAI2 GNAI3 GNAL GNAO1 GNAQ GNAS GNAT1 GNAT2 GNB1 GNB1L GNB2 GNB3 GNB4 GNB5 GNE GNG10 GNG2 GNG3 GNG4 GNG5 GNGT2 GNL1 GNL2 GNL3
GNL3L GNLY GNMT GNPAT GNPDA1 GNPDA2 GNPNAT1 GNPTAB GNPTG GNS GOLGA1 GOLGA2 GOLGA3 GOLGA4 GOLGA5 GOLGA7 GOLGA7B GOLGA8A GOLGA8B GOLGA8M GOLGB1 GOLIM4 GOLM2 GOLPH3 GOLPH3L
GOLT1A GOLT1B GON4L GON7 GOPC GORAB GORASP1 GORASP2 GOSR1 GOSR2 GOT1 GOT1L1 GOT2 GPAA1 GPALPP1 GPAM GPANK1 GPAT3 GPAT4 GPATCH1 GPATCH11 GPATCH2 GPATCH2L GPATCH3 GPATCH4
GPATCH8 GPBAR1 GPBP1 GPBP1L1 GPC1 GPC2 GPC3 GPC6 GPCPD1 GPD1L GPD2 GPER1 GPHN GPHRA GPHRB GPI GPKOW GPLD1 GPM6A GPM6B GPN1 GPN2 GPN3 GPNMB GPR107
GPR108 GPR132 GPR137 GPR137B GPR137C GPR141 GPR143 GPR146 GPR148 GPR15 GPR155 GPR157 GPR158 GPR15LG GPR160 GPR161 GPR162 GPR17 GPR173 GPR174 GPR176 GPR18 GPR180 GPR183 GPR19
GPR21 GPR3 GPR31 GPR35 GPR37 GPR37L1 GPR39 GPR55 GPR6 GPR65 GPR68 GPR78 GPR85 GPR88 GPRASP1 GPRASP3 GPRC5A GPRC5B GPRC5C GPRC6A GPRIN1 GPS1 GPS2 GPSM1 GPSM2
GPSM3 GPT GPT2 GPX1 GPX2 GPX3 GPX4 GPX5 GPX7 GPX8 GRAMD1A GRAMD1C GRAMD2A GRAMD2B GRAMD4 GRAP2 GRB10 GRB14 GRB2 GRB7 GREB1 GREB1L GRHL1 GRHL2 GRHL3
GRHPR GRIA1 GRIA2 GRID2 GRID2IP GRIK4 GRIN1 GRIN2A GRIN2B GRIN2C GRIN3A GRIN3B GRINA GRIP2 GRIPAP1 GRK1 GRK2 GRK3 GRK4 GRK5 GRK6 GRM1 GRM5 GRM6 GRM7
GRM8 GRN GRPEL1 GRPEL2 GRPR GRSF1 GRTP1 GRWD1 GSAP GSDMB GSDMC GSDMD GSDME GSE1 GSG1L GSG1L2 GSK3A GSK3B GSKIP GSN GSPT1 GSPT2 GSR GSS GSTA1
GSTA4 GSTA5 GSTCD GSTK1 GSTM2 GSTM3 GSTM4 GSTO1 GSTO2 GSTP1 GSTT4 GSTZ1 GSX1 GTF2A1 GTF2A2 GTF2B GTF2E1 GTF2E2 GTF2F1 GTF2F2 GTF2H1 GTF2H2C GTF2H3 GTF2H4 GTF2H5
GTF2I GTF3A GTF3C1 GTF3C2 GTF3C3 GTF3C4 GTF3C5 GTF3C6 GTPBP1 GTPBP10 GTPBP2 GTPBP3 GTPBP4 GTPBP6 GTPBP8 GTSE1 GTSF1L GUCD1 GUCY1A1 GUCY1A2 GUCY1B1 GUF1 GUK1 GUSB GVQW3
GXYLT1 GXYLT2 GYG1 GYPC GYS1 GZF1 GZMA H1-1 H1-10 H1-2 H1-3 H1-4 H1-5 H2AC11 H2AC12 H2AC14 H2AC18 H2AC20 H2AC21 H2AC25 H2AC4 H2AC6 H2AC7 H2AJ H2AX
H2AZ1 H2AZ2 H2BC11 H2BC12 H2BC13 H2BC14 H2BC15 H2BC17 H2BC18 H2BC21 H2BC26 H2BC3 H2BC4 H2BC5 H2BC9 H3-3A H3C1 H3C15 H4C1 H6PD HAAO HABP2 HABP4 HACD1 HACD2
HACD3 HACE1 HACL1 HACL2 HADH HADHA HADHB HAGH HAGHL HAL HAMP HAND2 HAPLN1 HAPLN2 HAPSTR1 HARBI1 HARS1 HARS2 HAS3 HASPIN HAT1 HAUS1 HAUS2 HAUS3 HAUS4
HAUS5 HAUS6 HAUS7 HAUS8 HAVCR1 HAVCR2 HAX1 HBEGF HBP1 HBS1L HCCS HCFC1 HCFC1R1 HCFC2 HCK HCLS1 HCN1 HCN2 HCN3 HCRTR1 HCST HDAC1 HDAC10 HDAC11 HDAC2
HDAC3 HDAC4 HDAC5 HDAC6 HDAC7 HDAC8 HDAC9 HDDC2 HDDC3 HDGF HDGFL2 HDGFL3 HDHD2 HDHD3 HDHD5 HDIP1 HDLBP HEATR1 HEATR4 HEATR5A HEATR5B HEATR6 HEBP2 HECA HECTD1
HECTD2 HECTD3 HECTD4 HECW1 HECW2 HEG1 HELB HELLS HELQ HELZ HELZ2 HEMK1 HEMK2 HENMT1 HEPACAM HERC1 HERC3 HERC4 HERC5 HERC6 HERPUD1 HERPUD2 HES1 HES4 HES5
HES6 HES7 HESX1 HEXA HEXB HEXD HEXIM1 HEXIM2 HEY1 HEY2 HEYL HGD HGFAC HGH1 HGS HGSNAT HHAT HHATL HHEX HHIP HHLA2 HIBADH HIBCH HIC1 HIC2
HID1 HIF1A HIF1AN HIF3A HIGD1A HIGD1B HIGD2A HIGD2B HIKESHI HILPDA HINFP HINT1 HINT2 HINT3 HIP1 HIP1R HIPK1 HIPK2 HIPK3 HIRA HIRIP3 HIVEP1 HIVEP2 HIVEP3 HJURP
HJV HK1 HK2 HLA-A HLA-B HLA-C HLA-DMA HLA-DMB HLA-F HLCS HLF HLTF HLX HM13 HMBOX1 HMBS HMCES HMCN1 HMG20A HMG20B HMGA1 HMGA2 HMGB1 HMGB2 HMGB3
HMGCL HMGCLL1 HMGCR HMGCS1 HMGN1 HMGN2 HMGN3 HMGN4 HMGN5 HMGXB3 HMGXB4 HMMR HMOX1 HMOX2 HMX1 HNF4G HNMT HNRNPA0 HNRNPA1 HNRNPA1L2 HNRNPA2B1 HNRNPA3 HNRNPAB HNRNPC HNRNPD
HNRNPDL HNRNPF HNRNPH1 HNRNPH2 HNRNPH3 HNRNPK HNRNPL HNRNPLL HNRNPM HNRNPR HNRNPU HNRNPUL1 HNRNPUL2 HNRNPUL2-BSCL2 HOGA1 HOMER1 HOMER2 HOMER3 HOMEZ HOOK1 HOOK2 HOOK3 HORMAD2 HOXA1 HOXA10
HOXA13 HOXA4 HOXA5 HOXA6 HOXA7 HOXA9 HOXB2 HOXB3 HOXB5 HOXB6 HOXB8 HOXC10 HOXC11 HOXC13 HOXC5 HOXC6 HOXC9 HOXD1 HOXD3 HOXD8 HP1BP3 HPCA HPCAL1 HPCAL4 HPD
HPDL HPF1 HPN HPR HPRT1 HPS1 HPS3 HPS4 HPS5 HPS6 HPSE HPX HR HRAS HRCT1 HRH1 HRK HROB HS1BP3 HS2ST1 HS3ST1 HS3ST2 HS3ST3B1 HS3ST4 HS3ST5
HS6ST1 HS6ST3 HSBP1 HSBP1L1 HSCB HSD11B1L HSD11B2 HSD17B1 HSD17B10 HSD17B11 HSD17B12 HSD17B2 HSD17B4 HSD17B6 HSD17B7 HSD17B8 HSDL1 HSDL2 HSF1 HSF2 HSF2BP HSF4 HSH2D HSP90AA1 HSP90AB1
HSP90B1 HSPA12A HSPA13 HSPA14 HSPA1A HSPA1B HSPA1L HSPA2 HSPA4 HSPA5 HSPA6 HSPA8 HSPA9 HSPB1 HSPB2 HSPB2-C11orf52 HSPB3 HSPB6 HSPB7 HSPB9 HSPBAP1 HSPBP1 HSPD1 HSPE1 HSPE1-MOB4
HSPG2 HSPH1 HTATIP2 HTATSF1 HTD2 HTR1A HTR3A HTR5A HTRA2 HTT HUNK HUS1 HUWE1 HVCN1 HYAL2 HYAL3 HYAL4 HYCC1 HYCC2 HYDIN HYI HYKK HYLS1 HYOU1 HYPK
IAH1 IARS1 IARS2 IBA57 IBTK ICA1 ICA1L ICAM1 ICAM2 ICAM3 ICAM4 ICAM5 ICE1 ICE2 ICMT ID1 ID2 ID3 ID4 IDE IDH1 IDH2 IDH3A IDH3B IDH3G
IDI1 IDNK IDUA IER2 IER3 IER3IP1 IER5 IER5L IFFO1 IFFO2 IFI16 IFI27 IFI27L1 IFI27L2 IFI30 IFI35 IFI6 IFIH1 IFIT1 IFIT2 IFIT3 IFITM1 IFITM2 IFITM3 IFITM5
IFNAR1 IFNAR2 IFNGR1 IFNGR2 IFNL1 IFNL4 IFNLR1 IFRD1 IFRD2 IFT122 IFT140 IFT172 IFT20 IFT22 IFT25 IFT27 IFT38 IFT43 IFT46 IFT52 IFT54 IFT56 IFT57 IFT70A IFT70B
IFT74 IFT80 IFT81 IFT88 IFTAP IGDCC3 IGDCC4 IGF1 IGF1R IGF2BP1 IGF2BP2 IGF2BP3 IGF2R IGFBP1 IGFBP2 IGFBP3 IGFBP4 IGFBP5 IGFBP6 IGFBP7 IGFL4 IGFLR1 IGFN1 IGHJ1 IGHJ2
IGHJ3 IGHJ6 IGHMBP2 IGHV1-18 IGHV1-2 IGHV1-3 IGHV1-45 IGHV1-69 IGHV1-69D IGHV3-48 IGHV4-28 IGHV4-30-2 IGHV4-34 IGKC IGKV1D-8 IGLJ3 IGLJ5 IGLL1 IGLL5 IGLV1-47 IGLV1-51 IGLV10-54 IGLV11-55 IGLV2-23 IGLV3-10
IGLV3-16 IGLV3-19 IGLV3-25 IGLV3-9 IGLV4-60 IGLV4-69 IGLV6-57 IGLV7-43 IGLV7-46 IGLV8-61 IGLV9-49 IGSF1 IGSF11 IGSF22 IGSF3 IGSF5 IGSF8 IGSF9 IGSF9B IK IKBIP IKBKB IKBKE IKBKG IKZF2
IKZF3 IKZF4 IKZF5 IL10RA IL10RB IL11 IL11RA IL12A IL12B IL12RB1 IL13RA1 IL15 IL15RA IL16 IL17B IL17D IL17RA IL17RB IL17RC IL17RD IL17RE IL18BP IL18R1 IL18RAP IL19
IL1B IL1R1 IL1R2 IL1RAP IL20 IL20RA IL21R IL23A IL23R IL2RB IL32 IL34 IL3RA IL40 IL4I1 IL4R IL5 IL5RA IL6 IL6R IL6ST IL7 IL7R IL9R ILDR2
ILF2 ILF3 ILK ILKAP ILRUN IMMP1L IMMP2L IMMT IMP3 IMP4 IMPA1 IMPA2 IMPACT IMPDH1 IMPDH2 IMPG1 INAFM1 INAFM2 INAVA INCA1 INCENP INF2 ING1 ING2 ING3
ING4 ING5 INHA INHBA INHBE INIP INKA1 INKA2 INO80 INO80B INO80B-WBP1 INO80C INO80D INO80E INPP1 INPP4A INPP4B INPP5A INPP5B INPP5D INPP5E INPP5F INPP5J INPP5K INPPL1
INSIG1 INSIG2 INSM1 INSR INSYN2B INTS1 INTS10 INTS11 INTS12 INTS13 INTS14 INTS15 INTS2 INTS3 INTS4 INTS5 INTS6 INTS6L INTS7 INTS8 INTS9 INTU INVS IP6K1 IP6K2
IPCEF1 IPMK IPO11 IPO13 IPO4 IPO5 IPO7 IPO8 IPO9 IPPK IQANK1 IQCB1 IQCC IQCE IQCH IQCJ IQCJ-SCHIP1 IQCK IQCN IQGAP1 IQGAP2 IQGAP3 IQSEC1 IQSEC2 IQSEC3
IQUB IRAG2 IRAK1BP1 IRAK2 IRAK3 IRAK4 IREB2 IRF1 IRF2 IRF2BP1 IRF2BP2 IRF2BPL IRF3 IRF4 IRF5 IRF6 IRF7 IRF8 IRF9 IRGM IRGQ IRS1 IRS2 IRS4 IRX2
IRX2-DT IRX3 IRX5 IRX6 ISCA1 ISCA2 ISCU ISG15 ISG20 ISG20L2 ISL1 ISL2 ISLR2 ISM1 ISM2 ISOC1 ISOC2 IST1 ISX ISY1 ISYNA1 ITCH ITFG1 ITFG2 ITGA1
ITGA2 ITGA3 ITGA4 ITGA5 ITGA6 ITGA7 ITGA9 ITGAE ITGAL ITGAV ITGAX ITGB1 ITGB1BP1 ITGB2 ITGB3 ITGB3BP ITGB4 ITGB5 ITGB6 ITGB7 ITGB8 ITIH4 ITIH5 ITIH6 ITK
ITM2C ITPA ITPK1 ITPKA ITPKB ITPKC ITPR1 ITPR2 ITPR3 ITPRID2 ITPRIP ITPRIPL1 ITPRIPL2 ITSN1 ITSN2 IVD IVL IVNS1ABP IWS1 IZUMO1 IZUMO2 IZUMO4 JADE1 JADE2 JADE3
JAG1 JAGN1 JAK2 JAK3 JAKMIP2 JAKMIP3 JAM3 JAML JARID2 JAZF1 JCAD JCHAIN JDP2 JHY JKAMP JMJD1C JMJD4 JMJD6 JMJD7 JMJD8 JMY JOSD1 JOSD2 JPH1 JPH2
JPT1 JPT2 JRK JRKL JSRP1 JTB JUN JUNB JUND JUP KALRN KANK1 KANK2 KANK3 KANSL1 KANSL1L KANSL2 KANSL3 KANTR KARS1 KASH5 KAT14 KAT2A KAT2B KAT5
KAT6A KAT6B KAT7 KAT8 KATNA1 KATNAL1 KATNB1 KATNBL1 KATNIP KAZALD1 KAZN KBTBD2 KBTBD3 KBTBD4 KBTBD6 KBTBD7 KBTBD8 KCMF1 KCNA2 KCNA6 KCNAB1 KCNAB2 KCNB1 KCNB2 KCNC1
KCNC3 KCNC4 KCND1 KCND2 KCNE2 KCNE4 KCNG1 KCNG3 KCNH1 KCNH2 KCNH3 KCNH4 KCNH6 KCNH8 KCNIP1 KCNIP2 KCNIP3 KCNIP4 KCNJ10 KCNJ11 KCNJ12 KCNJ16 KCNJ2 KCNJ3 KCNJ4
KCNJ5-AS1 KCNK1 KCNK12 KCNK13 KCNK2 KCNK5 KCNK6 KCNK9 KCNMB4 KCNN3 KCNN4 KCNQ1 KCNQ2 KCNQ3 KCNQ4 KCNQ5 KCNS1 KCNS2 KCNS3 KCNT1 KCNT2 KCNV1 KCP KCTD1 KCTD10
KCTD11 KCTD12 KCTD13 KCTD14 KCTD15 KCTD16 KCTD17 KCTD18 KCTD2 KCTD20 KCTD21 KCTD3 KCTD4 KCTD5 KCTD6 KCTD7 KCTD8 KCTD9 KDELR1 KDELR2 KDELR3 KDF1 KDM1A KDM1B KDM2A
KDM2B KDM3A KDM3B KDM4A KDM4B KDM4C KDM4D KDM5A KDM5B KDM5C KDM6A KDM6B KDM7A KDM8 KDR KDSR KEAP1 KGD4 KHDC1 KHDC4 KHDRBS1 KHDRBS2 KHDRBS3 KHK KHNYN
KHSRP KIAA0040 KIAA0232 KIAA0319 KIAA0319L KIAA0513 KIAA0586 KIAA0753 KIAA0825 KIAA0930 KIAA1143 KIAA1191 KIAA1217 KIAA1328 KIAA1549 KIAA1586 KIAA1614 KIAA1671 KIAA1958 KIAA2013 KICS2 KIDINS220 KIF11 KIF12 KIF13A
KIF13B KIF14 KIF15 KIF16B KIF17 KIF18A KIF18B KIF19 KIF1A KIF1B KIF1C KIF20A KIF20B KIF21A KIF21B KIF22 KIF23 KIF25 KIF26A KIF26B KIF27 KIF2A KIF2C KIF3A KIF3B
KIF3C KIF4A KIF5B KIF6 KIF7 KIF9 KIFAP3 KIFBP KIFC1 KIFC2 KIFC3 KIN KIRREL1 KIRREL2 KISS1 KIT KITLG KIZ KLB KLC1 KLC2 KLC3 KLC4 KLF10 KLF11
KLF13 KLF15 KLF16 KLF17 KLF2 KLF3 KLF4 KLF5 KLF6 KLF7 KLHDC1 KLHDC10 KLHDC2 KLHDC3 KLHDC4 KLHDC7A KLHDC8A KLHDC8B KLHDC9 KLHL11 KLHL12 KLHL17 KLHL18 KLHL2 KLHL20
KLHL21 KLHL22 KLHL23 KLHL24 KLHL25 KLHL26 KLHL27 KLHL28 KLHL3 KLHL32 KLHL34 KLHL36 KLHL38 KLHL4 KLHL42 KLHL5 KLHL6 KLHL7 KLHL8 KLHL9 KLK1 KLK10 KLK15 KLK5 KLK6
KLLN KLRC4 KLRC4-KLRK1 KLRF1 KLRG1 KLRG2 KLRK1 KMO KMT2A KMT2B KMT2C KMT2D KMT2E KMT5A KMT5B KMT5C KNCN KNL1 KNOP1 KNSTRN KNTC1 KPNA1 KPNA2 KPNA3 KPNA4
KPNA5 KPNA6 KPNA7 KPNB1 KPTN KRABD2 KRABD3 KRABD4 KRABD5 KRAS KRCC1 KREMEN1 KREMEN2 KRI1 KRIT1 KRR1 KRT10 KRT10-AS1 KRT13 KRT15 KRT16 KRT17 KRT18 KRT19 KRT23
KRT32 KRT40 KRT6B KRT7 KRT73 KRT8 KRT80 KRT86 KRTAP3-1 KRTAP4-6 KRTCAP2 KRTDAP KSR1 KSR2 KTI12 KTN1 KXD1 KY KYAT1 KYAT3 L2HGDH L3HYPDH L3MBTL1 L3MBTL2 L3MBTL3
L3MBTL4 LACC1 LACTB LACTB2 LAD1 LAGE3 LAMA1 LAMA2 LAMA3 LAMA4 LAMA5 LAMB1 LAMB2 LAMB3 LAMB4 LAMC1 LAMC2 LAMC3 LAMP1 LAMP2 LAMP3 LAMTOR1 LAMTOR2 LAMTOR3 LAMTOR4
LAMTOR5 LANCL1 LANCL2 LANCL3 LAP3 LAPTM4A LAPTM4B LAPTM5 LARGE1 LARGE2 LARP1 LARP1B LARP4 LARP4B LARP6 LARP7 LARS1 LARS2 LAS1L LASP1 LAT2 LATS1 LATS2 LAX1 LBH
LBHD1 LBR LBX2 LCA5 LCA5L LCAT LCE1B LCE1C LCE1D LCE1E LCE3A LCE3D LCE3E LCK LCLAT1 LCMT1 LCMT2 LCN10 LCN12 LCN15 LCN2 LCN8 LCN9 LCOR LCORL
LCP1 LDAF1 LDAH LDB1 LDHA LDHB LDHC LDHD LDLR LDLRAD4 LDLRAP1 LDOC1 LEF1 LEFTY1 LEKR1 LEMD1 LEMD2 LEMD3 LENEP LENG1 LENG8 LEO1 LEPR LEPROT LEPROTL1
LETM1 LETM2 LETMD1 LFNG LGALS1 LGALS3 LGALS3BP LGALS8 LGALS9 LGALSL LGI1 LGI4 LGMN LGR4 LGR5 LGR6 LHCGR LHFPL2 LHFPL4 LHFPL5 LHPP LHX2 LHX3 LHX4 LHX6
LHX9 LIAS LIAT1 LIF LIFR LIG1 LIG3 LIG4 LILRA2 LILRA4 LILRA5 LILRB1 LILRB3 LILRB4 LIMA1 LIMCH1 LIMD1 LIMD2 LIME1 LIMK1 LIMK2 LIMS1 LIMS2 LIN28A LIN28B
LIN37 LIN52 LIN54 LIN7A LIN7B LIN7C LIN9 LINC02693 LINC02898 LINC02961 LINC03040 LINGO1 LINS1 LIPA LIPC LIPH LIPN LIPT1 LIPT2 LITAF LITAFD LIX1 LIX1L LLGL1 LLGL2
LLPH LMAN1 LMAN2 LMAN2L LMBR1 LMBR1L LMBRD1 LMBRD2 LMCD1 LMF1 LMF2 LMLN LMNA LMNB1 LMNB2 LMNTD1 LMNTD2 LMO2 LMO3 LMO4 LMO7 LMTK1 LMTK2 LMTK3 LMX1A
LNP1 LNPEP LNPK LNX1 LNX2 LOC100505841 LOC102723971 LOC102724159 LOC102724560 LOC102724594 LOC112694756 LOC400499 LOC402624 LOC440313 LOC441493 LOC645967 LONP1 LONP2 LONRF1 LONRF3 LOX LOXHD1 LOXL1 LOXL2 LPAR2
LPAR3 LPAR5 LPAR6 LPCAT1 LPCAT2 LPCAT3 LPCAT4 LPGAT1 LPIN1 LPIN2 LPIN3 LPO LPP LPXN LRAT LRATD1 LRATD2 LRBA LRCH1 LRCH3 LRCH4 LRFN2 LRFN3 LRFN4 LRFN5
LRG1 LRGUK LRIF1 LRIG1 LRIG2 LRIG3 LRMDA LRP1 LRP10 LRP11 LRP12 LRP1B LRP2 LRP2BP LRP3 LRP4 LRP6 LRP8 LRPAP1 LRPPRC LRR1 LRRC1 LRRC14 LRRC14B LRRC15
LRRC17 LRRC2 LRRC20 LRRC23 LRRC24 LRRC25 LRRC27 LRRC28 LRRC32 LRRC34 LRRC36 LRRC37A3 LRRC37B LRRC3B LRRC3C LRRC40 LRRC41 LRRC42 LRRC43 LRRC45 LRRC46 LRRC47 LRRC49 LRRC52 LRRC56
LRRC57 LRRC58 LRRC59 LRRC61 LRRC63 LRRC69 LRRC7 LRRC70 LRRC71 LRRC74B LRRC75B LRRC8A LRRC8C LRRC8D LRRC8E LRRCC1 LRRD1 LRRFIP1 LRRFIP2 LRRIQ1 LRRIQ3 LRRK1 LRRK2 LRRN1 LRRN2
LRRN4 LRRTM2 LRSAM1 LRTM1 LRTOMT LRWD1 LSAMP LSG1 LSM1 LSM10 LSM11 LSM12 LSM14A LSM14B LSM2 LSM3 LSM4 LSM5 LSM6 LSM7 LSM8 LSMEM1 LSP1 LSR LSS
LST1 LTA4H LTAP1 LTB LTB4R LTB4R2 LTBP1 LTBP2 LTBP3 LTBP4 LTBR LTC4S LTN1 LTO1 LTV1 LUC7L LUC7L2 LUC7L3 LURAP1 LUZP1 LUZP2 LXN LY6D LY6E LY6G5C
LY6H LY6K LY75 LY86 LY9 LY96 LYAR LYL1 LYN LYNX1 LYPD1 LYPD3 LYPD5 LYPD6 LYPD6B LYPLA1 LYPLA2 LYPLAL1 LYRM1 LYRM2 LYRM4 LYRM7 LYRM9 LYSET LYSMD1
LYSMD3 LYST LZIC LZTFL1 LZTR1 LZTS2 LZTS3 M6PR MAB21L3 MACF1 MACIR MACO1 MACROD1 MACROD2 MACROH2A1 MAD1L1 MAD2L1 MAD2L1BP MAD2L2 MADCAM1 MADD MAEA MAEL MAF MAF1
MAFA MAFB MAFF MAFG MAFK MAG MAGEA10 MAGEA12 MAGEB2 MAGEB4 MAGED1 MAGED2 MAGEE1 MAGEE2 MAGEF1 MAGEH1 MAGI1 MAGI2 MAGI3 MAGIX MAGOH MAGOHB MAGT1 MAIP1 MAJIN
MAK MAK16 MAL2 MALL MALSU1 MALT1 MAMDC2 MAMDC4 MAML1 MAML2 MAML3 MAMLD1 MAMSTR MAN1A1 MAN1A2 MAN1B1 MAN1C1 MAN2A1 MAN2A2 MAN2B1 MAN2B2 MAN2C1 MANBA MANBAL MANEA
MANEAL MANF MANSC1 MAOA MAP1A MAP1B MAP1LC3A MAP1LC3B MAP1LC3B2 MAP1S MAP2 MAP2K1 MAP2K2 MAP2K3 MAP2K4 MAP2K5 MAP2K6 MAP2K7 MAP3K1 MAP3K10 MAP3K11 MAP3K12 MAP3K13 MAP3K14 MAP3K15
MAP3K2 MAP3K20 MAP3K21 MAP3K3 MAP3K4 MAP3K5 MAP3K6 MAP3K7 MAP3K7CL MAP3K8 MAP3K9 MAP4 MAP4K1 MAP4K2 MAP4K3 MAP4K4 MAP4K5 MAP6 MAP6D1 MAP7 MAP7D1 MAP7D2 MAP9 MAPDA MAPK1
MAPK10 MAPK11 MAPK12 MAPK13 MAPK14 MAPK15 MAPK1IP1L MAPK3 MAPK4 MAPK6 MAPK7 MAPK8 MAPK8IP2 MAPK8IP3 MAPK9 MAPKAP1 MAPKAPK3 MAPKAPK5 MAPKBP1 MAPRE1 MAPRE2 MAPRE3 MAPT MARCHF1 MARCHF10
MARCHF2 MARCHF3 MARCHF4 MARCHF5 MARCHF6 MARCHF7 MARCHF8 MARCHF9 MARCKS MARCKSL1 MARF1 MARK1 MARK2 MARK3 MARK4 MARS1 MARS2 MARVELD1 MARVELD2 MARVELD3 MASP1 MASP2 MAST1 MAST2 MAST3
MAST4 MASTL MAT1A MAT2A MAT2B MATCAP1 MATCAP2 MATK MATN1 MATN2 MATR3 MAU2 MAVS MAX MAZ MB MB21D2 MBD1 MBD2 MBD3L1 MBD4 MBD5 MBD6 MBIP MBL2
MBLAC1 MBLAC2 MBNL1 MBNL2 MBNL3 MBOAT1 MBOAT2 MBOAT7 MBP MBTD1 MBTPS1 MBTPS2 MC1R MC3R MC4R MC5R MCAM MCAT MCC MCCC1 MCCC2 MCEE MCEMP1 MCF2L MCF2L2
MCFD2 MCIDAS MCL1 MCM10 MCM2 MCM3 MCM3AP MCM4 MCM5 MCM6 MCM7 MCM8 MCM9 MCMBP MCMDC2 MCOLN1 MCOLN2 MCOLN3 MCPH1 MCRIP1 MCRIP2 MCRS1 MCTP1 MCTP2 MCTS1
MCU MCUB MCUR1 MDC1 MDFI MDFIC MDFIC2 MDGA1 MDGA2 MDH1 MDH1B MDH2 MDK MDM2 MDM4 MDN1 MDP1 MDS2 ME2 ME3 MEA1 MEAF6 MEAK7 MECOM MECP2
MECR MED1 MED10 MED11 MED12 MED12L MED13 MED13L MED14 MED15 MED16 MED17 MED18 MED19 MED20 MED21 MED22 MED23 MED24 MED25 MED26 MED27 MED28 MED29 MED30
MED31 MED4 MED6 MED7 MED8 MED9 MEF2A MEF2B MEF2C MEF2D MEGF10 MEGF8 MEGF9 MEI1 MEIG1 MEIKIN MEIOB MEIOC MEIS1 MEIS2 MELK MELTF MEMO1 MEN1 MEOX1
MEPCE MERTK MESD MESP1 MEST MET METAP1 METAP1D METAP2 METRN METRNL METTL1 METTL13 METTL14 METTL15 METTL16 METTL17 METTL18 METTL21A METTL22 METTL23 METTL24 METTL25 METTL25B METTL26
METTL27 METTL2A METTL2B METTL3 METTL4 METTL5 METTL6 METTL8 METTL9 MEX3A MEX3B MEX3C MEX3D MFAP1 MFAP3 MFAP3L MFAP4 MFF MFGE8 MFHAS1 MFN1 MFN2 MFNG MFSD1 MFSD11
MFSD12 MFSD2A MFSD6 MFSD6L MFSD8 MGA MGAT1 MGAT2 MGAT3 MGAT4A MGAT4B MGAT4C MGAT5 MGAT5B MGLL MGME1 MGRN1 MGST2 MGST3 MIA MIA2 MIA3 MIB1 MIB2 MICAL1
MICAL2 MICAL3 MICALL1 MICALL2 MICB MICOS10 MICOS10-NBL1 MICOS13 MICU1 MICU2 MID1 MID1IP1 MID2 MIDEAS MIDN MIEF1 MIEF2 MIEN1 MIER1 MIER3 MIF MIF4GD MIGA1 MIGA2 MIIP
MILR1 MIMS1 MIMS2 MINAR2 MINDY1 MINDY2 MINDY3 MINDY4 MINK1 MINPP1 MIOS MIOX MIP MIPEP MIPOL1 MIR1915HG MIR9-1HG MIS12 MIS18A MIS18BP1 MISFA MISO1 MISP MISP3 MITD1
MITF MIX23 MIXL1 MKI67 MKKS MKLN1 MKNK1 MKNK2 MKRN1 MKRN2 MKRN2OS MKRN3 MKS1 MKX MLC1 MLEC MLF1 MLF2 MLH1 MLH3 MLIP MLKL MLLT1 MLLT10 MLLT11
MLLT3 MLLT6 MLST8 MLX MLXIP MLXIPL MLYCD MMAB MMACHC MMADHC MMD MME MMEL1 MMGT1 MMP11 MMP15 MMP16 MMP17 MMP2 MMP24OS MMP7 MMS19 MMS22L MMUT MNAT1
MND1 MNMIP1 MNS1 MNT MNX1 MOAP1 MOB1A MOB1B MOB3A MOB3B MOB3C MOB4 MOBP MOCOS MOCS1 MOCS2 MOCS3 MOGAT1 MOGAT2 MOGAT3 MOGS MOK MON1A MON1B MON2
MORC1 MORC2 MORC3 MORC4 MORF4L1 MORF4L2 MORN1 MORN2 MORN3 MORN4 MORN5 MOSMO MOSPD1 MOSPD2 MOSPD3 MOV10L1 MOXD1 MPC1 MPC2 MPDU1 MPDZ MPEG1 MPG MPHOSPH10 MPHOSPH6
MPHOSPH8 MPHOSPH9 MPI MPIG6B MPLKIP MPND MPP1 MPP2 MPP7 MPPE1 MPRIP MPST MPV17 MPV17L2 MPZL1 MPZL2 MPZL3 MR1 MRAS MRC2 MRE11 MREG MRFAP1 MRFAP1L1 MRGBP
MRGPRE MRI1 MRM1 MRM2 MRM3 MRNIP MRO MROH1 MROH2A MROH5 MROH6 MROH7 MROH8 MRPL1 MRPL10 MRPL11 MRPL12 MRPL13 MRPL14 MRPL15 MRPL16 MRPL17 MRPL18 MRPL19 MRPL2
MRPL20 MRPL21 MRPL22 MRPL24 MRPL27 MRPL28 MRPL3 MRPL30 MRPL32 MRPL33 MRPL34 MRPL35 MRPL36 MRPL37 MRPL38 MRPL39 MRPL4 MRPL40 MRPL42 MRPL43 MRPL44 MRPL45 MRPL46 MRPL47 MRPL48
MRPL49 MRPL50 MRPL51 MRPL52 MRPL53 MRPL54 MRPL55 MRPL57 MRPL58 MRPL9 MRPS10 MRPS11 MRPS12 MRPS14 MRPS15 MRPS16 MRPS17 MRPS18A MRPS18B MRPS18C MRPS2 MRPS21 MRPS22 MRPS23 MRPS24
MRPS25 MRPS26 MRPS27 MRPS28 MRPS30 MRPS31 MRPS33 MRPS34 MRPS35 MRPS5 MRPS6 MRPS7 MRPS9 MRRF MRS2 MRTFA MRTFB MRTO4 MS4A1 MS4A13 MS4A14 MS4A7 MS4A8 MSANTD2 MSANTD3
MSANTD4 MSC MSH2 MSH3 MSH4 MSH5 MSH6 MSI1 MSI2 MSL1 MSL2 MSL3 MSLNL MSMO1 MSMP MSN MSR1 MSRB1 MSRB2 MSRB3 MST1 MSTO1 MSX1 MT-ATP6 MT-ATP8
